# Peg10

Organism: Mus musculus
Source: miEAA, NPInter mature

microRNAs (79):
mmu-miR-92a-2-5p, mmu-miR-1187, mmu-miR-362-3p, mmu-miR-421-3p, mmu-miR-691, mmu-miR-302b-3p, mmu-miR-465c-3p, mmu-miR-200a-3p, mmu-miR-202-3p, mmu-miR-1941-3p, mmu-miR-1971, mmu-miR-190b-5p, mmu-miR-154-3p, mmu-miR-465b-3p, mmu-miR-7a-1-3p, mmu-miR-294-3p, mmu-miR-744-3p, mmu-miR-466a-3p, mmu-miR-7003-5p, mmu-miR-384-3p, mmu-miR-465a-3p, mmu-miR-878-3p, mmu-miR-125b-2-3p, mmu-miR-1958, mmu-miR-450b-3p,
mmu-miR-124-3p, mmu-miR-376b-3p, mmu-miR-709, mmu-miR-144-3p, mmu-miR-30e-3p, mmu-miR-742-3p, mmu-miR-669i, mmu-miR-1981-5p, mmu-miR-135a-1-3p, mmu-miR-466i-3p, mmu-miR-466e-3p, mmu-miR-374b-3p, mmu-miR-532-3p, mmu-miR-743b-3p, mmu-miR-141-3p, mmu-miR-882, mmu-miR-291a-3p, mmu-miR-1943-5p, mmu-miR-669j, mmu-miR-484, mmu-miR-30a-3p, mmu-miR-582-3p, mmu-miR-1970, mmu-miR-489-3p, mmu-miR-125a-3p,
mmu-miR-126a-5p, mmu-miR-295-3p, mmu-miR-378a-3p, mmu-miR-485-3p, mmu-miR-302a-3p, mmu-miR-325-3p, mmu-miR-1962, mmu-miR-1950, mmu-miR-1190, mmu-miR-145a-3p, mmu-miR-483-3p, mmu-miR-9-3p, mmu-miR-669n, mmu-miR-883a-3p, mmu-miR-673-3p, mmu-miR-21a-3p, mmu-miR-669o-5p, mmu-miR-150-3p, mmu-miR-5127, mmu-miR-491-5p, mmu-miR-875-3p, mmu-miR-302d-3p, mmu-miR-470-3p, mmu-miR-466b-3p, mmu-miR-879-3p,
mmu-miR-543-3p, mmu-miR-466c-3p, mmu-miR-876-3p, mmu-miR-190a-5p
